# negative regulation of glycoprotein biosynthetic process

Organism: Homo sapiens
Source: Harmonizome dataset GO Biological Process Annotations 2023
Set type: biological process
Association: gene-biological process associations from curated gene annotations
Measurement: association by literature curation

Any process that decreases the rate, frequency, or extent of the chemical reactions and pathways resulting in the formation of glycoproteins, any protein that contains covalently bound glycose (i.e. monosaccharide) residues; the glycose occurs most commonly as oligosaccharide or fairly small polysaccharide but occasionally as monosaccharide. (Gene Ontology, GO_0010561)

Genes (9):
- ABCA7 (ATP binding cassette subfamily A member 7)
- ACOT8 (acyl-CoA thioesterase 8)
- AGO2 (argonaute RISC catalytic component 2)
- BACE2 (beta-secretase 2)
- ITM2A (integral membrane protein 2A)
- ITM2B (integral membrane protein 2B)
- ITM2C (integral membrane protein 2C)
- JAK3 (Janus kinase 3)
- SLC2A10 (solute carrier family 2 member 10)

Link: http://amigo.geneontology.org/amigo/term/GO_0010561
